Organism: Homo sapiens
Source: DisGeNET, all sources
Class: Finding

Score 0.1 to 0.3 (40):
ATP7A KIF1A COL6A1 COL6A2 COL6A3 COL12A1 DES EXT1 FGFR3 FGFR2 FLI1 GNAS ROR2 PEX1 PEX6 PEX10 PEX12 PEX13 PEX14 PPP1CB PEX19 PEX2 PEX5 RMRP TCF4
TRPS1 SHOC2 PEX3 PEX11B SYNGAP1 ZNHIT3 PEX16 TXNL4A POLR1A ZBTB20 PEX26 NXN ANTXR1 C12orf57 NLRP3

Disease: Abnormal palate morphology
UMLS: C4021815
